# familial temporal lobe epilepsy 7

Organism: Rattus norvegicus
Source: Rat Genome Database disease ontology annotations
Evidence codes: ISO sequence orthology

A temporal lobe epilepsy characterized by autosomal dominant inheritance of focal seizures with prominent auditory symptoms and that has material basis in heterozygous mutation in the RELN gene on chromosome 7q22.

Genes annotated directly (1):
- Reln (reelin): ISO from OMIM; ISO from ClinVar PMID:10973257

Identifier: DOID:0060751
Synonyms: ETL7
Parent terms: is a autosomal dominant disease; is a temporal lobe epilepsy
